Factor: HOXA5 (homeobox A5) (part 1 of 2)
Species: Homo sapiens
Database: GTRD 20.06
Method: at least one ChIP-seq meta-cluster of the factor in the promoter, -1000 to +100 bp from the transcription start site

Bound genes (5329):
HEMK2, CC2D2B, RNU2-4P, IPO7, PIH1D2, DDX41, PARAIL, ENSG00000270269, CDC20, CZIB, CSNK1G1, BTBD10, DPH1, NLRC5, ADAM10, CPAP, TMEM30A-DT, ZNF408, GDAP2, ENSG00000166272, IK, P2RY1, HCFC1R1, KCTD14, ZNF764,
NAP1L4, FBXO21, ALDH1A3, GAD1, KCNIP2, EDEM2, CHEK2, CCPG1, PES1, RN7SL521P, SUPT5H, UTP25, LUC7L2, DYRK3-AS1, ACOX3, AJUBA, C17orf100, ENSG00000232065, SPTY2D1, INTS8, GSAP, TMEM143, AP1G2, OXLD1, RAD17,
MRNIP, NEK2, ENSG00000271040, LATS2, CBFB, PMAIP1, LZTR1, SYPL1P2, ADGRV1, TSPAN13, MIR1284, LOC124902629, ENSG00000279584, RAB11A, S100A11, DTL, IBTK, VPS41, PGBD2, RBMXL1, SLC25A44, PAK6-AS1, ZNF250, ENSG00000215838, ARID3B,
FAM86JP, XPNPEP1, SCARNA16, MTHFR, CLINT1, CCDC59, ENSG00000267852, DHFR2, INO80E, SULT2B1, ENSG00000270136, MIR4505, APBA3, ATP5PD, DROSHA, BLOC1S6, MTMR9, MTX1, RPS17, AL160291.1, KIF23-AS1, TOMM6, ENSG00000231170, C3orf52, NT5C3A,
ENSG00000185168, STK11, ERCC6L2-AS1, LINC01844, ORC5, REXO4, KRR1, WASHC5, C6orf62, ABTB1, PPP1R11, ARRB2, SQOR, GALNT5, RNF170, HDGFL2, ENSG00000203441, ENSG00000239523, STK4, WASHC3, SELENOP, LRRC8E, TYMP, INPP5B, LINGO1,
GEMIN6, BTD, RNGTT, ANKLE2, PSMB4, XYLT2, ERCC8, FLCN, PLSCR1, EZH2, CEP290, ANKRD24, PYM1, ENSG00000270149, SH2B1, USP24, SLC39A1, PHF1, G3BP2, FGFR1, DYRK2, SPINT2, MAP7, PRPF6, PLEKHG4,
ISG15, SP110, ENSG00000232874, MTR, SPHK2, TNS2-AS1, RAB4B, PSRC1, LTBP3, KAT7, WDR48, SH3YL1, FOXM1, ENSG00000180385, TYSND1, PHAF1, GFOD2, RTF1, SOS1, ENSG00000259843, NME7, PCSK9, ISY1-RAB43, NBR1, DCDC2,
XKR9, ZBTB17, YIPF1, LINC00941, JPT1, ENSG00000228737, ENSG00000280187, ATAD3B, PLD6, TTC22, ZZZ3, EEF1G, NDUFAF1, QRICH1, ENSG00000233806, ENSG00000197912, FRK, NUP205, COX6A1, SBNO1, RBM47, HIF1AN, BCL10, SOCS1, NUMA1,
ALG14, PRELID3B, SAP30, SERPINI1, MAP1LC3B, CCL15, ATPAF2, ENSG00000111671, ZNF426, ARHGAP19, ABL1, MFF, ENSG00000204860, MEA1, ENSG00000169093, KCTD7, HEXA, CXCL3, ENSG00000231529, RUVBL1, ENSG00000258457, FZD1, NKAPD1, ZNF641, AC019254.1,
ARID3A, CDKN2B-AS1, TICAM1, DCAKD, ZNF438, SFSWAP, KIFC1, MPHOSPH10P1, HAUS2, TGIF1, SORD, SELENOM, TAF3, ZNF684, ENSG00000278952, RAD9B, PPM1K-DT, NAP1L1, WTAP, STK35, PYGL, RDH5, ZFPM1, RNASEH1, P2RY2,
YTHDC1, NXPE2, SCNN1A, RARS2, LRRC46, PTPN23, VSIR, CTSC, LIMA1, ENSG00000255432, TMPO, ANKMY2, DHRS7B, LINC01843, ITPRID2, SEC23A-AS1, ENSG00000227959, CRYL1, RPS2, ZNF432, UHMK1, FUT8, TBCC, GPD2, COPS5,
EEF2, DGKH, RPUSD2, RNF220, S100A2, UNK, LIPT1, ENSG00000245322, VCPIP1, ENSG00000275198, ENSG00000279865, AMOTL2, ARHGAP31, ZC3H4, NANS, OSER1-DT, VRTN, ATP6V1E1, AC025262.1, WDFY3, SPATA24, WEE2-AS1, NUP153, CATSPER2P1, CALM2,
AC096536.2, ZNF706, LOC124901355, FKBP14, CCP110, ZNF292, BLOC1S1, MCAT, HYKK, DAP3, PAPSS1, MMADHC, HDAC1, SLC4A7, C4orf36, PANK3, MCM7, ARHGEF17, MRPS15, UBE2N, ABCC3, C11orf68, CCDC127, NOC3L, GOPC,
VGLL4, LRFN4, RTL6, OBI1, LUC7L3, ENSG00000254860, COMMD4, MCRS1, ZFYVE26, EIF3B, ENSG00000231304, ZNF251, PSME3, MICB, TSEN34, RAPGEF6, IKZF5, RPL29, NOP14, AC016773.1, PTEN, PARP16, HMGN3, EPHX2, MRPL27,
CHTOP, ARL4A, SNORA14B, ENSG00000272888, UTP18, LTV1, ATP5MK, COQ8B, RNPS1, OFD1, SUPT4H1, RAD52, MAPKBP1, HARS2, GEMIN8, TECR, EMP1, SNRPA1, H4C16, DGUOK, ENSG00000272145, MAK16, BRSK2, SPTBN1, ALKBH2,
THAP5, PKMYT1, AC025442.1, RIC8B, HSPA5, CLIC1, ALDH3B1, WDHD1, DUSP11, PPIL3, STAMBPL1, ORMDL2, LOC389602, SATB2-AS1, RPL30, SET, REX1BD, STK32C, CCDC24, HM13, SBDSP1, ZNF484, IPO8, DHX57, ENSG00000249262,
ZNF57, SLC22A5, ATP6V1G2-DDX39B, PEX14, MRPL20, TRMT112, GABPB2, COX15, SRP19, MIR4638, STARD3NL, GTPBP1, YAF2, HECW2-AS1, RPL6, PIK3R2, LYSMD4, SNTB2, IMMT, EMP3, DNM1L, BIN1, ANKRD54, UBFD1, ENSG00000235159,
PCNP, TM9SF1, TAF11, MDM2, UGGT1, TPI1P2, ZNF213-AS1, ENSG00000177337, HNRNPU, SGSM3, KANSL2, CARS2, TACC1, ELP3, PRMT2IP, AC005256.1, PRR11, PDE4D, SNORD1C, POLG, KIF23, TPRKB, ENSG00000203546, FBF1, ENSG00000263963,
ENSG00000260007, COQ5, OTUD1, MIEN1, AC142472.1, SOBP, LRRC8B, IL6ST, NUP88, TRIB1, LARS1, NR2C1, CEPT1, AURKA, TUBA1B, WNT10B, IFT122, CDC123, ENSG00000224093, AL352984.1, ENSG00000279809, SRGAP1, MIEF1, GEMIN2, AC005696.1,
TMBIM1, ZNRF1, ENSG00000271938, LMO4, ST6GAL1, CCDC126, TMA16, ENSG00000258017, IKBKB-DT, ZNF805, RAB8A, CTDP1, ARFGAP2, ITPA, DUS2, FHIP1A-DT, SMAD4, ENSG00000256206, ARHGAP19-SLIT1, SLC12A9, KIAA1328, ENSG00000255198, PKIB, ATG3, SPRY4,
CHKB-CPT1B, ZSCAN5A, AC027307.1, LARP7, PTPN11, HILPDA, ENSG00000283189, GID4, ENSG00000228015, IMPDH1, LRIG3-DT, HSD17B12, RORA-AS1, ABHD14A, KDM7A, MET, EDRF1, ENSG00000272524, NUP62, TMEM186, VHL, ENSG00000273674, AC100778.3, MRI1, TMEM219,
SFR1, SEC23A, HMMR, LINC02356, NCOA7, NDUFA2, ATG9A, CALR, RPL35, PRR29, CACNB3, ARIH1, UGP2, IPPK, ADAR, COLCA1, ABHD2, SLC38A2, VPS13C, CCDC88B, ZMYND8, SERPINB5, MTG2, AC023302.1, AC034102.3,
ENSG00000227540, SF3A1, CHLSN, ARPP19, PPP1R14B-AS1, RNU7-27P, ULBP3, PDCD6IP, POFUT4, EXD2, FRS3, DPY19L4, MTND5P11, NEK8, SIRT4, TCF7L2, C1orf210, PPP4R3A, HINFP, ODR4, IRF2BP2, SLC35F2, QTRT1, MED20, PWP1,
HSPH1, CHKB, GOLT1B, Y_RNA, LYPD5, ENSG00000186301, GOLPH3, GNAS, MPC1, LRP1, GLIS2, SGF29, AL132857.1, SYN2, AL358472.4, HIBADH, MARCHF5, AHCTF1, RPS12, ENSG00000260519, ANKRD31, HACD2, C11orf24, TSLIG1, GPT2,
CCNL1, RPL22, ENSG00000263020, CDC23, SETD9, POLG-DT, COQ7-DT, NR1H2, ASB7, RTL10, MSL2, DNASE2, GPANK1, ACOT13, TSPAN1, USP30, ANXA2R, SSPN, DUSP7, FANCG, EDC3, EAF2, SHLD3, LAMTOR1, ZNF747,
SEC63, MIR3178, TRIM24, ESYT1, ITGB8, ENSG00000182057, PDCD4, EIF4H, ABCD3, PKN2, CSE1L, COMMD10, PRR15L, TEDC2-AS1, USP32, NDUFA9, EPRS1, NDC80, FAR2, ORC2, ENSG00000273025, PPT1, TTC28-AS1, THUMPD3, CNNM2,
FAM81A, CYTH1, ENSG00000225914, TEN1, TRPM7, FBXW7, ADGRE5, HDDC3, KCNK6, FLAD1, CYP26A1, CDC42EP4, RSRC1, SEL1L2, SPATS2L, PASK, SFI1, NEIL1, CATIP-AS1, RBM12B, MAU2, ANKZF1, TCTN1, PRPF40B, TIAL1,
PAN2, SLC52A3, CKS1B, RPS4X, NPM1, SAMTOR, DRAP1, TRAPPC8, IKZF4, CNOT8, RNU12, SELENOW, XNDC1N, AAMDC, RRAGC-DT, FGFR4, MRPL20-AS1, EMC6, TAF2, SNRPB, ARHGAP27P1-BPTFP1-KPNA2P3, ENSG00000245910, XPA, STRADB, BDNF-AS,
GNL1, KLHDC10, TPCN1, GIN1, RABGAP1L-DT, MDH1, DOLK, FNTB, AFF4-DT, FBXO38, LARP1, CRPPA, KIFC3, ETV3, PSMB9, RTN2, ERAL1, NAT10, ZNF594-DT, ENSG00000270775, ENSG00000234678, GPAM, DNAJC27, ZNF639, SAMD12,
ENSG00000236200, ENSG00000268173, SSH3, SCARNA17, ATPSCKMT, ENSG00000256100, FDFT1, CDK12, AC112236.2, COG5, NAA38, NBR2, IDH3G, FGF9, ENSG00000277035, AP000350.5, ITGB1, ATF7-NPFF, LOC107984643, CAPG, PPFIA1, PPIG, MIR615, RHOT2, ADIPOR2,
PRRG2, RNF32, HDAC7, NOPCHAP1, ENSG00000268750, TRIM39, HADHB, CTTN, C14orf93, SPINK5, RNF207, ARL2-SNX15, FGD4, MYLIP, RIC8A, BRD2, BMF, MIR194-2HG, RNF32-DT, LINC02166, ATF2, SIPA1L1, PIGH, ZBED5, ATP6V0D1,
Z82244.2, SP3, SORL1, INKA2-AS1, TRIT1, POT1, ZNF3, CSTF1, GMDS, GIT2, UBB, ENSG00000261832, VIL1, SLC4A2, CALCOCO2, ENSG00000260729, RNU6-1, SNHG20, GSDMD, AC138466.1, ZNF791, SMAD1, CCDC12, CLDN1, LINC01910,
ZFP62, WDR45B, HDHD5, PROCA1, NUDT2, PRR3, ENSG00000224358, DCPH1, ENSG00000225173, GRHPR, RAB19, NRP1, DHPS, METTL17, GET4, VPS16, OAS1, TLE6, PDXK, CNTLN, SERINC3, GORAB, SMAP2, MIR4470, MBOAT7,
DDX50, DNMT1, TMEM138, BKGD, TMEM184C, PAQR4, NUFIP2, CYB561D2, CNP, TSNAXIP1, ZNF778-DT, SAP30L, ENSG00000223653, LIX1L-AS1, IFT52, ENSG00000245694, BANP, AC002310.4, STMN1, COPS8, SIRAL1, GOLPH3L, HNRNPH3, CEP95, NOAZFP,
ENSG00000274322, ASPHD1, AC127002.2, CRELD1, SLCO5A1, POLR1E, NOD1, MIR3131, AL691482.3, SPCS2, TADA3, C22orf23, TRAFD1, WDR37, RSRC2, POLD2, FLOT1, AK3, ENSG00000262001, PDLIM7, ENSG00000279048, RRP8, SF3B5, ZNF215, ATP5PF,
DNMBP-AS1, ZNF462, SLC25A26, USP3-AS1, RNASEK-C17orf49, ENSG00000139323, ANAPC15, VPS18, ENSG00000232480, WARS2-AS1, ENSG00000242337, NSL1, PARP12, ENSG00000255045, BHLHE41, DTWD2, GPR137, AC133550.3, SCAMP3, ENSG00000267740, JUP, RBM4B, LMNA, TXNDC9, PCBD2,
OCLN, ERAP1, CASP8, AC068831.6, HECTD1, INAVA, ENSG00000224897, EML6, ACOX1, CCDC38, BMS1, THYN1, TMEM160, NCAPD2, ZNF398, RPSAP31, AP006621.4, TRUB1, EXPH5, AC011445.2, SERPINB1, PIWIL2, ITFG1, RALBP1, SPC25,
ZNF688, ENSG00000230530, NUDT4, LOC122526780, AC114488.3, ENSG00000235354, TIMELESS, TRIP12, PCSK4, GINM1, SS18L2, RNF14, C1orf174, AK6, PYGO2, LOC101929566, HSPE1, KLHL25, STIM2-AS1, CABIN1, UQCRC2, ATOX1, CCNJL, NICN1, MED6,
ENSG00000281348, COBLL1, GEMIN4, ATP8B1, HSPA4L, PDCD10, ZNF609, ENSG00000248121, STX12, SEC23IP, PPM1N, PLA2G6, WSB2, DHX35, SKA2, TPR, NDUFS8, CAV1, KATNIP, DNAJC3-DT, INPP5K, RAB3D, MANBAL, LGMN, CHGB,
ATP5F1C, PER1, GRB2, SAMD3, IARS1, MARCHF6-DT, ACADS, CCDC77, SNHG32, ECHDC1, BET1L, TRIP4, CBLL1-AS1, REEP5, ENSG00000279539, CREM, LOC107985532, CYFIP1, MAPK7, SHC4, ADSL, NABP2, PSMC5, ERCC6L2, PRRT1B,
HNRNPA1, TEX264, MLEC, PEF1, ZFAS1, LRIG3, C5orf15, TP53BP2, STK17B, STARD4-AS1, PPP2R3C, RLF, ATL2, CIRBP, ENSG00000277599, THUMPD1, RBX1, CCHCR1, C2CD2L, SMAGP, CFAP410, DDX49, FBXW11, DLD, ANAPC4,
METTL23, ZNF271P, CIRSR, RHOA, XPC, RPL7P30, ACTR3, ENSG00000230658, LIMD1, B3GAT3, LGR6, ITPR1-DT, TCERG1, DAPK3, UBAP2, DNAAF4-CCPG1, SMAD3, ENSG00000111780, MIS12, MAP2K1, RMDN3, FYRD1, RHBDD2, LAPTM4A, NFIB,
NECAB3, WASHC4, PUM1, CCDC134, C2orf76, COTL1, ZNF839, SLC7A7, ARMH4, POGLUT1, TRAF6, ZNF24, SNAP23, DEDD, LINC01562, TRMT2A, IRAK1BP1, RAD1, NXN, THAP12, TMEM184A, HAX1, PDE9A, SH3D19, TUBGCP6,
DPF1, HCFC2, ENSG00000225511, LPCAT4, PLPP5, KIAA1217, PLEKHH1, OSGIN2, CYC1, RPL36, LINC00513, BTBD1, BLM, LUC7L, ENSG00000283563, ZDHHC16, RRP12, KANSL3, DNAJB1, ABHD14A-ACY1, MED31, CLNS1A, NDUFC2-KCTD14, KANSL1, ADAMTS7,
DHX37, SEPTIN8, GTF2H1, BPHL, HEXIM2, HOOK3, RBM15-AS1, LINC02026, TMEM38A, MATCAP2, THAP6, ENSG00000277553, WDR27, FAM162A, ZFAND2A, ALOX12B, NUP43, MAPK14, RPL13P5, MYO9A, PMP22, SAE1, ETS2, ATXN2L, PCLAF,
AL121761.1, Z98884.1, EIF3D, NOL3, RPTOR, MAP4K5, NAMPT, GPATCH8, DEPDC1B, DDX39A, GAR1, UTP20, HMGB1, PPP1R12A, PUS7L, MIR3124, ELOVL5, MIF, PPOX, KHSRP, TEFM, ENSG00000279283, ADPRS, RASSF7, CFAP73,
MTPN, SNX17, MIR203B, LSR, TM4SF20, USF3, MCTP2, RCHY1, IFNGR1, APC, USP8, NT5C3B, ISCU, GPX4, STT3B, TGFBR2, PEX1, NCOR2, ATP13A1, CLCN3, RPS6KA5, FKBP2, CXCL1, LYPLAL1, TMEM67,
MCIDAS, DDX55, ZNF426-DT, SH2B3, STOML2, CHURC1-FNTB, SPEF2, ENSG00000258790, ENSG00000226944, SNORA73A, ARL5B, TRIM59, AL365356.4, ITGB1-DT, AP1S3, MAZ, PPP1R14B, MBTD1, TATDN3, ZNF672, ENSG00000270344, SP140L, ALDH7A1, TRIM41, SEPTIN7-DT,
ABCD4, ENSG00000235501, CEP78, PPM1F, ANAPC5, KIF20A, TLNRD1, SRRM2, NDUFAF4, UBE2B, POLR3E, GUSB, CCND3, MARCOL, KIF9, AFG3L2, CNIH3, NAA40, PPP1R3E, HYCC1, SRSF8, PRADC1, TNFRSF14, KSR2, NSUN3,
MRPS34, FAAP20, SEPTIN7P1, ENSG00000225969, FIBP, ZNF252P, UBL7, TXNIP, ZSCAN22, RNU6-92P, MCM2, MPDU1-AS1, RPL39L, RNA5SP155, DIABLO, FADS1, TMEM164, DPH3, PRPSAP2, BIRC3, TMT1B, PTPA, TAP1, PFN1, ASB8,
NLRX1, AC068724.1, ING5, SKP2, POLR3G, ENSG00000259171, VPS29, DIXDC1, AC011498.1, RBM12B-DT, AL157813.1, BFSP1, AC074032.1, DCAF17, EIF4B, TRIM11, FKBPL, ACAA2, TMEM68, BRD8, AL049780.2, TPGS1, ERLIN1, SRRM1, AZI2,
SNORD36B, PPFIBP1, PLPP6, GCN1, DDX31, GADD45B, B4GALT4, SMYD5, SERP1, UTP15, PPAN, KBTBD8, PLEKHA8P1, ELL, RNF181, KRT18P55, YPEL5, ZNF106, PSME3IP1, B4GALT3, TMEM14C, DRC9, AC008572.1, EFEMP2, RARS1,
BLTP3B, ELL3, PRR4, AC015912.3, DYRK3, PDXDC1, CTSD, CHCHD1, C11orf98, DESI1, ENSG00000004866, ANAPC16, RPS11, ACD, CBR4, KAZALD1-DT, GAR1-DT, EPHB6, TMEM120B, DNAH2, RGS9BP, SLC39A4, CUEDC1, DNAJC25-GNG10, SATB2,
SNX4, CDC14B, RN7SK, ZNF696, MED25, CEP104, PUM2, RACK1, ACAD8, PPP3CA-DT, AP1AR, SLU7, AC079305.1, ARID5B, CCDC91, GSTA4, TRAPPC2, HEATR3, ARPIN-AP3S2, THAP7, ENSG00000265818, SUGP1, AC092675.1, LINC02846, SEL1L,
SEM1, AC020659.2, GATA6-AS1, SUGT1, DYNC1I2, AC073389.1, ENSG00000226853, ARHGAP11B-DT, RBIS, MAP1S, OSBPL10, EPC1-AS1, EFTUD2, PAFAH1B3, LMTK2, POLR3F, TNFSF10, AC034102.6, DDIAS, ZSWIM6, ALKBH1, DSG2, ENSG00000273345, KLC2, CHCHD5,
TMEM182, PDGFA, ITGB3BP, GPHN, KPNA1, POLK, CNPPD1, ETFDH, RABGGTA, RARG, DTX4, EXOSC3, ETNK1, NECAP1, COX7A2, ENSG00000245750, AF129408.1, CLUH, FEM1C, SLC25A32, CTNNA1, ZBTB40, DDX24, PCF11, CTDNEP1,
TSFM, TMCC1, PPIC, TRIM35, PAXBP1, SCAMP5, NOD2, NBN, IL10RA, AC092944.1, ENSG00000229539, CFAP418, ENSG00000279859, KRT8, RBM33-DT, GTF2IRD1P1, COX20, ITGA11, NFKB2, HARS1, VTRNA1-2, BZW1-AS1, PSAT1, ENSG00000279799, GATB,
RNF40, FBXO9, HCG18, AC114730.1, CLDN7, ZFYVE19, PCCB, LMBRD2, AMZ2, ADGRF3, SETD1A, MIR4258, CHD9NB, SPIRE2, MELTF-AS1, UBAC2-AS1, AC022509.4, ZW10, CITED2, FUBP1, RHBDF1, CIP2A, LOC105370103, EPB41L4A, CCDC137,
NUP42, MUC6, NCOA3, AGTRAP, UTRN, MRPL53, AC131235.3, CCT4, ENSG00000267322, SLCO4C1, METTL25, SRSF11, AC008438.2, EXOC2, BNIP2, ENSG00000256514, MIR4482, ANKS6, CALR3, DDX21, GPATCH3, GLYR1, RHEB, CAAP1, DUSP4,
CTNNBIP1, GLT8D2, SLC37A1, KYAT3, DCTN4, HMGCR, OSBPL1A, EEF1B2, ENSG00000205361, TMEM106B, ABCF1, AC116021.1, OSR2, MARS1, TOP2A, DUS3L, MFF-DT, PIEZO1, EMG1, MRPS9, GBX1, OGA, CENPP, ENSG00000280331, C1orf53,
MRPL3, TIGD2, PJVK, SNAPC3, URGCP, RXFP4, MTNAP1, LINC01635, PRKRIP1, GNL3, CENPF, ATXN2, AC008764.6, CARMIL3, GSTO2, STAG3L5P, ABCC13, ZNF219, HRK, ZWILCH, BNIP3L, AC080013.5, PHLPP1, AURKAIP1, BCKDHA,
MTMR11, TNNC2, TIMM17A, XRCC2, MDH1B, CXXC1, AL731577.2, FADS2, LAD1, ZFP90, AC005280.1, FERMT1, XTBD1, ACBD5, FCF1, SPG11, TOM1L2, TSC22D2, LTO1, ING2-DT, SEC61A1, MIR3143, CDK13, ENSG00000230555, DDX19A,
RNASEH1-DT, ENSG00000279613, SCRN3, RPS19, ENSG00000277460, ANGPTL4, KIF3A, KIAA0825, SYMPK, ARID3C, ZCCHC4, GATAD2A, MED29, C6orf132, EXOSC4, USP54, FAM168A, KCTD11, SYNJ1, DFFA, DOP1B, TSPYL4, RBPJ, ATP5MC2, ACTR8,
EIF5, GPSM2, ETV4, FBXL16, LLGL2, FYTTD1, AC108134.2, GARIN5A, ENSG00000226330, ENSG00000258653, TGFB2, ENSG00000183308, ZDHHC6, MIMS1, IFNAR1, PINX1, LOC124900372, UFC1, DCUN1D4, HK2, AGL, CEP120, DPM3, CHST12, DSE,
ENSG00000244239, NR1D1, AC021549.1, CDR2, MTAP, FBXW2, TBC1D32, SKIDA1, BMERB1, STEAP2, METAP1, SNORD13, PAIP2, USE1, HIKESHI, CDK7, INCENP, NAIF1, AC015802.4, PCBP1-AS1, USP36, NPAS1, TOE1, ENSG00000230021, BLTP3B-DT,
HMGCL, BAZ2A, NHP2, DENND6A, EPB41L5, AC026191.1, BAIAP2L2, FTX, ENSG00000258957, ENSG00000260992, EPHB3, COX10-DT, PFKM, HSPA5-DT, BCAN-AS2, OIP5, SARNP, AKR1D1, ENSG00000260641, HSD17B6, GTF3C4, RHOC, DDX60L, MOK, MTCH2,
ING4, FKBP11, NRSN2-AS1, PROX1-AS1, NEDD8-MDP1, EXOSC1, PGLS, CHD8, GLTPD2, RNASET2, COPE, GMFB, SZT2, ISL2, ZCWPW2, AC079949.1, ATG7, PARP2, AQR, XPOT, PSPH, ENSG00000272525, ENSG00000254286, TMEM205, LCK,
CCDC138, RRP15, IDI1, MTCO3P12, CHMP1A, MLST8, ATG4C, LRSAM1, HAUS5-DT, DDX39B-AS1, POLR2C, MEIS2, WDR20, DHX9, KLHL12, GOLGB1, SMARCC2, PPIA, ENSG00000267278, CDNF, CFAP43, G6PC3, SLC68A1, ENO1-AS1, ABCB9,
LOC124904535, AL158835.2, UBR1, DLL4, COQ4, C16orf46, ABTB2, WDR62, ENSG00000258325, SENP8, PPIP5K2, PSMC2, KCTD18, SQSTM1, YY1AP1, DPAGT1, AC012615.1, ENSG00000278050, NRXN3, ARAF, SMAD3-AS1, SSBP1, UBE4B, TXNL4B, PRKCH,
TBC1D19, AP3M1, POLR2F, ZNF668, BANF1, ARPC4-TTLL3, MAP3K11, LIPT2-AS1, ENSG00000230124, MORN5, E2F2, RPL12, CDPF1, HDDC2, L2HGDH, GABPA, MCM9, NDUFA7, SGMS2, ULK4, CEP57L1, PLEKHA8, ACIN1, PBK, ENSG00000277583,
NELFE, OCIAD2, CARMIL1, ACHE, ATP5MG, PMS2P4, ENSG00000259349, PTPRK, B3GALT9, ENSG00000277922, EFCAB6-DT, PRR29-AS1, INPP4A, AP3S2, C2CD4A, PDHX, LAP3, CYB561D1, ENSG00000250600, VPS26A, ORC3, SSR4, ENSG00000228144, NUCB2, RRN3,
RNASEH2C, SRSF4, SLF2, GNB2, GRPEL2, VPS26B, CNOT6L, TDG, MON1B, TNFRSF10B-AS1, FBXO33, NOP56, SLC35A5, MRPS33, TIMM29, HEMK1, RBM8A, ENSG00000261595, MRTO4, MRPS28, TGFBR3, TMBIM4, PTMS, PARGP1, RN7SL525P,
SHMT2, FKBP1A, PCGF1, MXD3, KANSL1L, UBE2R2, NUP37, CCDC174, LACTB2, AEBP2, AC064801.1, RPGRIP1L, OXNAD1, CHMP3, ZNF335, EFHB, ZNF576, TSEN2, PPM1K, SUOX, CCDC28A, BCAT2, S100A6, DNAJC10, RNF145,
ULK1, EMG1-1, KLHL28, SERINC4, DOCK9, ANKRD13A, MCRIP2, RANGAP1, PALLD, ACTR3C, SDCBP, AC009133.4, TXNDC12, TIPARP, UBE2D4, RASSF1, TMEM198B, TBL2, HDLBP, ARFGEF2, AC104695.4, MBD6, PAF1, ITGA6, RPS9,
SNHG29, MTX2, ZNF56P, AC090115.1, SEL1L3, AC079447.1, CRAT, ENSG00000229388, MRPL44, MYL12-AS1, CNBD2, ANGEL1, IFI27L1, AC100778.2, ODF2L, PDP2, BCL2L13, PTPN6, SERTAD2, LOC105373888, CCNO, HERPUD1, ZNF500, LINC02482, ZSCAN21,
ENSG00000217801, APOLD1, MIR4515, RNF103, ENSG00000197182, NUBP1, CFAP20DC, GPI, ICA1, PTDSS2, RIBC1, ADAP2, INKA2, UBN1, CSNK1E, CANT1, MNS1, LAMTOR4, PLA2G4E-AS1, PFAS, BCL2L1, BORCS5, APOL2, GTF3C2, GID8,
LINC02458, NDRG1, MEMO1, MKLN1-AS, RCL1, USP4, USP39, PDZD8, ENSG00000257155, GCHFR, CFAP20, OTUB1, MRPL4, GCAT, PSMA1, SNX15, LINC02453, NEAT1, SAMD4B, TIMM10, MTOR, H2AZ2, DPH5, BLOC1S3, SPRY1,
TMED3, LDAH, TSEN15, KBTBD6, TMEM82, BRI3, GATM, TMEM106A, INO80, CCDC28A-AS1, ABCB10, AGPAT3, CCDC121, SNX5, SGK2, PPIB, CCDC125, RAB17, MARCHF8, SNX7, ARID1B, MIR616, EIF6, SULT6B1, BBOF1,
LINC00339, LIN52, ZNF692, SRRM5, TOR1AIP1, MMP15, RAB24, APTR, NDUFA6-DT, PIAS4, CCNK, SELENOK, KNTC1, ENSG00000246889, CCDC186, AC018926.2, PLBD1-AS1, PRR15, RAPGEF3, HACL1, LOC105369885, TFPT, ENSG00000246263, PRORSD1P, ENSG00000260735,
CIB1, RNMT, NUP155, KMT2D, ARB2A, SENP3, LINC02709, ENSG00000226419, GVQW3, ZNF395, PRRT3-AS1, PIBF1, ARL2, PHLDB1, EIF4G2, ELP5, TMC6, LRRC37A5P, METTL1, MYBPC1, NFS1, BICD2, USP3, PIM1, ENSG00000176933,
THOC5, VARS1, SNORA24, NFYA, TMEM232, RANBP3, EIF2A, MAP3K8, PTGES3L, AP003068.3, LYSMD3, MTFMT, GORAB-AS1, TMX2-CTNND1, WAC, COXFA4, TTC19, ZNF594, MIR6853, MAPKAPK5, AL354707.1, ENSG00000235790, SPIN4, DZIP3, CLPP,
SNORD55, CELF1, ERGIC2, PCIF1, SMARCA4, CTNNA1-AS1, THBS3-AS1, APMAP, ENSG00000255823, SNORD25, HR, CCDC159, ZDHHC8BP, GDF15, TCEANC2, AGBL5, TOR1A, ATP6V1C1, TMEM126A, GRK6, TRIM62, SLC46A3, DNAJB9, IRAK4, PPP1R8,
FOXRED1, PROSER2-AS1, SSR3, YAE1-DT, TRIB3, OSBP, MMD, AC112220.2, KBTBD6-DT, CBLL1, SLC44A2, AC106028.2, LOC101928053, BUD23, CDK19, AL359878.1, NPRL2, SNORD24, PHC2, GABARAP, GNB1L, SPSB1, DNAJC2, VWA7, EEF1A1,
MCMBP, KIF18A, APPBP2, ENSG00000249572, OXSM, WDR82, GINS3, MORF4L2, SCP2, NPHS1, ENSG00000246250, SEMA3A, DNAJC7, EAF1, CETN3-AS1, AC012358.3, ERI1, ENSG00000283580, PTPN21, ZNF143, LINC03014, AC245052.1, FBRS, SNHG11, AC096920.1,
GORASP1, ENSG00000261215, TOR3A, AL020997.2, KIAA0319L, TARBP2, CANX, LINC02352, FOXP2, LPAR5, LY75, STIM2, ZSCAN20, TMEM260, RABGAP1L, ENSG00000233825, DRC3, CISH, HNF1A, ATP5F1D, ENSG00000280367, SFN, ENSG00000251131, ADCK5, TFCP2,
IDH3A, MVB12A, PMS2, HDAC11-AS1, DAZAP2, FOXQ1, ENSG00000255966, TRAPPC13, MDN1, TAF12, WDFY3-AS2, DKC1, CTSL, COX8A, YWHAB, ASTE1, ENSG00000262879, TJP2, SNAI3-AS1, SLC35E1, UBN2, AMN, GTPBP8, TBC1D2, MCCC2,
SMARCD3, AC068389.2, POLA2, TNIP1, SNORA50C, CCDC187, OSGEPL1-AS1, ATP6V0D1-DT, ENSG00000231770, LINC01275, NCKAP1, TECPR1, AL451085.1, MFSD11, MRPS27, IFT140, IL32, AC087388.1, AHSA2P, SEPTIN7, GOSR2, GMEB2, TYW1B, AIMP2, NMT1,
MAPDA, LRRC61, TMEM165, PRH1-PRR4, LRRC45, SNCAIP-AS3, CSAD, KRT18, ZSWIM3, MALT1, MCM5, RPL4, LGR4-AS1, THNSL1, CCDC51, AP4M1, CCDC171, DDX18, CCT8, ENSG00000137843, LRRC57, EGLN2, AVL9, H2AZ2-DT, LINC02253,
PSMA4, SOCS5, LOC105372295, TINF2, KNOP1, KATNB1, PPM1J, HOXA10, KLHL7, OAS3, UAP1, STAG3L4, CUTALP, NAMPT-AS1, TSPAN15, SOCS2, MRPL21, KCNJ5, LCMT1-AS1, TUBGCP3, USP22, ZC2HC1A, SNX10-AS1, LSM14A, ZFP36L1,
AL450992.1, ENSG00000279114, LINC01559, MIR4727, TTC3, SLC41A2, PARL, SVIL, BLZF1, PLK4, B4GALT1-AS1, ALDH9A1, AC016831.1, CALB2, GGCT, RSAD1, MBLAC2, CTTNBP2NL, ARPC5, LOC645967, MORN2, ENSG00000256627, CROCCP2, HINT1, CBX1,
SBDS, SH3RF2, TMEM79, S100P, CCDC88A, DCAF12, TOPBP1, NFIC, PLD1, CREBRF, MRPL13, GTPBP3, ATP6V1H, ATP10B, TEX2, PDE5A, INTS12, LHX9, H3-3B, LOC388282, PPM1D, KCNAB2, DRAM1, PPP2CA, APBB3,
SLC35B1, DNAJB12, ELOVL1, SRCAP, HOXA10-HOXA9, MTFR2, THAP9, FYN, HADH, MAP2K7, WWTR1, STXBP1, ENSG00000276116, NBEAL2, PPP2R1A, CYCS, MAP3K7, DIS3, ENSG00000257433, ENSG00000280778, PLGRKT, SLC12A2-DT, ZNF557, MMUT, EIF2AK3,
RFESD, KLHL22, MYD88, RBM48, CENPM, FBXO31, SELL, UGT2A1, ENSG00000244513, ENSG00000254027, SLC25A6, EOLA2-DT, EMC3, FAM229B, AL161937.1, RMND1, LINC00543, TIPIN, CEP44, PGP, AC048341.2, INPP5F, MTG1, PPT2, ENSG00000272721,
CCDC32, LINC00910, ABCB8, LOC105378482, TAF4B, CNN3, ROCK2, MED28-DT, GTF2B, H2BC4, TK1, CNST, DNAJC14, SIRT6, ELF2, ENSG00000187534, PIGL, CDCA2, GPATCH4, MOB4, KNSTRN, NIPA2, ARHGAP26, HOXB3, MLH1,
C9orf72, BICRAL, NOL6, AC007029.1, GPN1, MAML3, DNAJB5, PNRC2, EPCAM, NFKBIZ, GYS1, ARSK, ZFYVE27, MPV17, SCAND1, CCDC71, CIC, UBE2Z, PYROXD2, ENSG00000229068, ABHD11, TRNT1, PPP1R12A-AS1, UIMC1, AAMP,
KCTD2, CFAP68, FAAP100, GCC2, SDR16C5, ETFB, SRD5A3-AS1, ENSG00000279641, RAB14, MIR3913-1, MSH2, APTX, TRMT5, MAFK, F3, FBXO45, GLUL, LSG1, FAM221A, ENSG00000280890, LRRC31, PDK1, MEAK7, TTC16, GK5,
NOSIP, NR4A1, MRNIP-DT, SNRPD2, UPF2, CERT1, NCBP1, STARD4, TCP11L2, DNM2, NEDD8, TGDS, LMNTD2, CHCHD2, CGGBP1, ENSG00000236677, JAGN1, MINDY3, KRT15, TULP3, VPS25, FER, ETF1, TRIM28, WBP2,
RSPH1-DT, CDK5, IFT25, ENSG00000274605, PLAC8, BST2, ENSG00000261437, ATP9B, ERO1A, UFSP1, ADAMTS7P4, PBRM1, ZNF627, PRIM1, MRPS25, STRN, SMARCAD1, INTS9, LOC101927344, ENSG00000219993, ENSG00000255121, MYO15B, COL4A2, AC130343.2, RSPRY1,
NAGK, MKKS, RBBP4, MRPS35, RPS26, C1orf21, LOH12CR2, AIFM1, AFMID, PEX3, ETFBKMT, DNAJB5-DT, PHB2, EPG5, WDR55, PARP3, ENSG00000226864, PAPOLA, ZNF367, ZNF555, CCDC163, GTF3C1, ZBTB37, DHCR7, ENSG00000196605,
TMEM131, NFU1, GOLGA2, FBXO41, ARMC5, CZIB-DT, AC026691.1, TMEM39A, VASP, FARSA, BBS12, AFF1, CCDC157, NIBAN2, SDHAF2, DDX59-AS1, RTTN, DPP4, ZNF646, SRF, DCUN1D5, RPL7L1P8, RFC4, DEPDC7, ACBD4,
COX10, SCLY, RNFT1-DT, GGA3, ENSG00000271888, SACM1L, ZCCHC8, SH3PXD2A-AS1, ANP32E, CPEB2, NPC1, ENSG00000250770, CRBN, PPHLN1, TLN1, RPS14, CMC2, PTK6, NGLY1, B9D1, PTP4A2, SKA3, ENSG00000277502, PHKB, MUTYH,
TBCK, TEN1-CDK3, RBM34, UNKL-AS1, OS9, KLHDC9, MBD1, ENSG00000256982, VRK3, CCNI, ELP2, PMF1-BGLAP, TIMM23, IMPACT, FNBP4, ALG9, MYO1E, CCNB2, ZBTB6, NUCB1, OAZ1, ACSS2, PURB, C9orf85, PALD1,
SEC23B, PRPF40A, SNRPF, ZFAND1, HMGB3P22, MRPL16, CPSF3, FSAF1, ARPC3, MAP3K12, PRSS22, HDAC6, ENSG00000280277, NOL8, UQCC4, CLSPN, ARHGEF1, NOTCH4, CCDC107, SECISBP2L, LCMT2, SUV39H2, KPNA2, CEP70, PSMD9,
CHTF8, DAXX, MROH1, PPWD1, TMEM218, QTRT2, AASDHPPT, SNX30-DT, SLC12A7, MRPL43, DDX3X, ARPC5L, CAMSAP2, ENSG00000231802, SMIM7, MELK, PLOD1, NANP, CARD19, TLE3, SMARCC1, ATP8A1, TRIM26, FAM216A, RN7SKP134,
SAXO5, GEMIN5, BTRC, BLTP1, TCF25, SNHG25, CASP9, DUSP18, RNF13, DCP2, CAMSAP1, ENSG00000280129, VDAC2, OCEL1, C2CD2, SHC1, SMKR1, SURF2, ENSG00000120341, ADAM9, ADAM15, ENSG00000250522, NCK1-DT, MIR4697HG, TGS1,
TM9SF2, EED, MRPS7, ENSG00000273269, NUDT16-DT, ENSG00000280607, PSMA5, ANKRD11, EIF3J, MIR4453HG, THAP7-AS1, RFWD3, RUVBL1-AS1, ENSG00000282278, ZKSCAN2, SYT12, SEZ6L2, ELF3, MIR3936HG, LRR1, NCOR1, PAXIP1, ABHD14B, CYB5A, CUTA,
AC008738.1, ANKRD13C-DT, TTC31, AEN, SRSF6, KRI1, AC079305.3, EXOSC5, CD55, CAST, DZANK1, FUT2, ENSG00000171570, ZNF830, MSMO1, FOXN3, ENSG00000272104, ASB1, PTPN12, CORO7, PSMD5, ZNF621, ENSG00000268364, RNF103-CHMP3, CLK1
